Gene list: regulation of vitamin D biosynthetic process
Species: Homo sapiens
Database: Harmonizome dataset GO Biological Process Annotations 2025
Description: Any process that modulates the rate frequency or extent of a vitamin D biosynthetic process. Vitamin D biosynthesis is the chemical reactions and pathways resulting in the formation of vitamin D, any of a group of related, fat-soluble compounds that are derived from delta-5,7 steroids and play a central role in calcium metabolism. Specific forms of vitamin D include calciferol (ergocalciferol; vitamin D2) and cholecalciferol (calciol; vitamin D3). (Gene Ontology, GO_0060556)
Link: http://amigo.geneontology.org/amigo/term/GO:0060556
Set type: biological process
Association: gene-biological process associations from curated gene annotations
Measurement: association by literature curation

Genes (6):
GFI1, IFNG, NFKB1, SNAI1, SNAI2, TNF
